# Binge Drinking

Organism: Homo sapiens
Source: Rat Genome Database disease ontology annotations
Evidence codes: EXP inferred from experiment; IAGP association of genotype and phenotype; IDA direct assay; IEP expression pattern; ISO sequence orthology

Drinking an excessive amount of ALCOHOLIC BEVERAGES in a short period of time.

Genes annotated directly (72):
- ACHE (acetylcholinesterase (Yt blood group)): ISO PMID:37402853
- ADH1C (alcohol dehydrogenase 1C (class I), gamma polypeptide): ISO PMID:23413777
- ADH4 (alcohol dehydrogenase 4 (class II), pi polypeptide): ISO PMID:23413777
- AQP4 (aquaporin 4): ISO PMID:23102656
- BDNF (brain derived neurotrophic factor): ISO PMID:23588198; ISO PMID:33671048
- CA3 (carbonic anhydrase 3): ISO PMID:22545783
- CASP3 (caspase 3): ISO PMID:23102656
- CCL2 (C-C motif chemokine ligand 2): ISO PMID:23867237; ISO PMID:37402853
- CHAT (choline O-acetyltransferase): ISO PMID:37402853
- CHRNA7 (cholinergic receptor nicotinic alpha 7 subunit): ISO PMID:37402853
- CRH (corticotropin releasing hormone): ISO PMID:33671048
- CRHBP (corticotropin releasing hormone binding protein): treatment, ISO PMID:26247973
- CRHR1 (corticotropin releasing hormone receptor 1): ISO PMID:11045867
- CSF1R (colony stimulating factor 1 receptor): ISO PMID:30737481
- CYBB (cytochrome b-245 beta chain): ISO PMID:23867237
- CYP2E1 (cytochrome P450 family 2 subfamily E member 1): IDA PMID:25236742; ISO PMID:22545783; ISO PMID:23413777; 2 more
- DNMT1 (DNA methyltransferase 1): ISO PMID:23423140
- DRD1 (dopamine receptor D1): ISO PMID:23413777
- DRD2 (dopamine receptor D2): ISO PMID:23413777
- DRD3 (dopamine receptor D3): ISO PMID:23413777
- DRD4 (dopamine receptor D4): ISO PMID:23413777 | susceptibility, IAGP PMID:19393859
- EFHD2 (EF-hand domain family member D2): EXP from CTD PMID:28397836
- EHMT2 (euchromatic histone lysine methyltransferase 2): ISO PMID:37402853
- FN1 (fibronectin 1): ISO PMID:23867237
- FOS (Fos proto-oncogene, AP-1 transcription factor subunit): ISO PMID:29407478
- GABRA1 (gamma-aminobutyric acid type A receptor subunit alpha1): ISO PMID:23413777
- GABRA2 (gamma-aminobutyric acid type A receptor subunit alpha2): ISO PMID:23413777
- GABRA3 (gamma-aminobutyric acid type A receptor subunit alpha3): ISO PMID:23413777
- GABRA6 (gamma-aminobutyric acid type A receptor subunit alpha6): ISO PMID:23413777
- GDNF (glial cell derived neurotrophic factor): ISO PMID:23298382; ISO PMID:23588198
- GPX1 (glutathione peroxidase 1): ISO PMID:25864381
- GPX3 (glutathione peroxidase 3): ISO PMID:25864381
- GPX4 (glutathione peroxidase 4): ISO PMID:25864381
- GRM2 (glutamate metabotropic receptor 2): ISO PMID:23413777
- GRM5 (glutamate metabotropic receptor 5): ISO PMID:23413777
- HDAC1 (histone deacetylase 1): ISO PMID:30737481
- HMGB1 (high mobility group box 1): ISO PMID:23206318; ISO PMID:37402853
- IL18 (interleukin 18): treatment, ISO PMID:29260441
- IL1B (interleukin 1 beta): ISO PMID:29458194; ISO PMID:37402853
- IL6 (interleukin 6): ISO PMID:29458194; ISO PMID:30737481 | treatment, ISO PMID:29260441
- LHX8 (LIM homeobox 8): ISO PMID:37402853
- MECP2 (methyl-CpG binding protein 2): ISO PMID:30737481
- MIR125A (microRNA 125a): ISO PMID:27085842
- MIR223 (microRNA 223): IEP PMID:27679493; ISO PMID:27679493
- MT-CO2 (mitochondrially encoded cytochrome c oxidase II): ISO PMID:23867237
- MYD88 (MYD88 innate immune signal transduction adaptor): ISO PMID:23867237
- NFKBIA (NFKB inhibitor alpha): ISO PMID:29458194
- NGFR (nerve growth factor receptor): ISO PMID:37402853
- NPY1R (neuropeptide Y receptor Y1): ISO PMID:22218088 | ameliorates, ISO PMID:30647448
- NR3C1 (nuclear receptor subfamily 3 group C member 1): treatment, ISO PMID:22500955
- NTRK2 (neurotrophic receptor tyrosine kinase 2): ISO PMID:33671048
- NTSR2 (neurotensin receptor 2): ISO PMID:32623746
- OPRK1 (opioid receptor kappa 1): ISO PMID:33671048
- OPRL1 (opioid related nociceptin receptor 1): IDA PMID:29197086; ISO PMID:33671048
- PARP1 (poly(ADP-ribose) polymerase 1): ISO PMID:23102656
- PDYN (prodynorphin): ISO PMID:33671048
- PER2 (period circadian regulator 2): IEP PMID:30597578
- PLA2G4A (phospholipase A2 group IVA): ISO PMID:23102656
- PLA2G6 (phospholipase A2 group VI): ISO PMID:23102656
- PNOC (prepronociceptin): ISO PMID:33671048
- POMC (proopiomelanocortin): IEP PMID:30597578; ISO PMID:11045867; ISO PMID:23792540
- RELA (RELA proto-oncogene, NF-kB subunit): treatment, ISO PMID:29260441
- REST (RE1 silencing transcription factor): ISO PMID:37402853
- S100B (S100 calcium binding protein B): ISO PMID:23867237
- SIRT1 (sirtuin 1): ISO PMID:24416161; ISO PMID:30737481
- SLC18A3 (solute carrier family 18 member A3): ISO PMID:37402853
- SLC23A2 (solute carrier family 23 member 2): ISO PMID:27085842
- TLR2 (toll like receptor 2): ISO PMID:23206318 | sexual dimorphism, ISO PMID:27711160
- TLR3 (toll like receptor 3): ISO PMID:23206318
- TLR4 (toll like receptor 4): ISO PMID:23206318; ISO PMID:30737481
- TNF (tumor necrosis factor): ISO PMID:23867237; ISO PMID:29458194; ISO PMID:30737481
- TPH2 (tryptophan hydroxylase 2): susceptibility, IAGP PMID:29697747

Identifier: DOID:9006302
Parent terms: is a Alcohol-Related Disorders
